Organism: Homo sapiens
Source: Harmonizome dataset GWASdb SNP-Phenotype Associations
Set type: phenotype
Association: gene-phenotype associations by manual GWAS curation
Measurement: genetic association by data aggregation from genome-wide association and other genetic association studies

Genes (30):
IL2RA, TSBP1, SLC16A12, LOC100288310, MALRD1, STX17, ITK, ST8SIA5, NTM, APOLD1, ST3GAL3, CPVL, MICA, MUCL3, IQSEC3, ZNF217, OPCML, ALPK1, BTNL2, EHMT2, ACOX1, STARD13, UNC5C, THSD4, DCBLD1,
FNDC3B, AFG2A, CSMD1, ZNF677, UBE2E2

Set: abnormal hair pattern
An abnormality of the distribution of hair growth. (Human Phenotype Ontology, HP_0010720)
Link: http://jjwanglab.org/gwasdb/gwasdb2/gwasdb2/go_trait/HP:0010720
